Organism: Homo sapiens
Source: Harmonizome dataset COSMIC Cell Line Gene Mutation Profiles
Set type: cell line
Association: gene-cell line associations by mutation of gene in cell line
Measurement: gene mutation by data aggregation

Genes (408):
DRD5, SAXO6, LONP2, COQ5, APBB1, LMOD2, SLC4A8, DSC1, ZNF772, SCRT1, SMARCD1, ABHD14A, SHPRH, SHANK2, GOT2, PSG1, LZTR1, OR51E2, OR5T1, CCL20, MRC2, KALRN, ZNF511, SCAF1, TNS3,
SCUBE2, SLC9D1, CSNK2B, SYNE1, TMEM72, NTAN1, H4C8, FAABTP, CLTRN, HIPK2, PAPPA2, ALK, WDR11, CDH11, IFNE, DNER, ELN, H3C1, C6, IL33, CPAP, SI, CYRIB, ADAMTS16, AMOTL2,
PAX2, DMGDH, CPNE8, PDE4DIP, ERC2, EIF3D, RIPOR3, DOP1A, RRM1, TEF, CILP2, ADCK2, ADCY4, RAC3, SHANK1, MUC17, ZNF254, OGT, CACNA1H, SPRY1, IGF2R, MYH13, BMPR1A, DCAF11, RNF157,
TRPA1, GUCY1A1, ZNF565, SLC71A2, YBX1, ZFPM2, THSD7B, SEC16B, CRIPAK, MAGEA3, TACR3, KIF21B, KRT6B, MEGF8, NDUFB7, OR5D14, HECTD1, SCLT1, SIRPB2, OVCH2, SLC22A11, NOS2, VWA5B1, ATF6, PLCB1,
SLCO1B7, GMCL1, CSMD3, HTR5A, H2BC4, UTP20, TNK2, FSIP2, SH3D19, KIF14, FHAD1, MEAK7, FRAS1, NPR2, LRRC17, STK38L, NAV1, FADS6, LAMA1, ACY1, HERC2, OXCT2, SLC27A6, DCSTAMP, SCNN1D,
ATAD2B, TFCP2L1, RECQL4, AREL1, MAP3K4, NACAD, FBXO47, TRERF1, ANKRD17, DUSP29, OR5T3, SEMA5A, ZNF534, ZNF598, SH2B3, NRXN1, GALNT12, THBS4, SLITRK4, CSMD1, CUX2, CUTA, ZNF385A, ZNF850, CHD9,
CNNM4, FTHL17, COL22A1, ADGRA2, ITIH3, SH3BP4, ASAP2, CSE1L, FOSB, PTPRC, LZTS2, LAMA5, DHX15, RNF31, ZFX, PKHD1, PAX5, SAXO1, COL1A1, ZAP70, LAPTM5, CLNK, CTU1, MEGF6, SLC1A4,
WNT16, OBSCN, LIN28B, KRAS, ADI1, CFAP44, ZNF433, NGRN, PDCD4, TMEM87A, FHOD3, H2AC6, TMT1B, STARD9, VCAM1, ABHD11, ULK1, CCP110, CEP55, SPTBN2, SPN, TGM5, ADAMTS9, KIAA1671, VILL,
A2ML1, OR56A1, CSK, TAP2, ATAD3B, AGO1, ITPR2, CHMP4C, REPS2, ADAM22, ROCK1, SYT15, RUSC2, ZNF407, PCLO, MAP9, SSC4D, LCA5, MXRA5, TSHZ1, KMT2D, FSIP1, PODNL1, OTUD4, ADAMTS18,
PLXNA2, OC90, FLYWCH1, USH2A, DLGAP2, NCR3LG1, OR4C13, GRID2IP, COX5A, LGR4, KRTAP4-8, MCC, DNAH9, ZNFX1, PCDHGB7, LYST, ARHGEF40, WWTR1, TMX1, KIAA0408, BANK1, RBFOX1, HGSNAT, TP53, CALCOCO2,
DNAI7, RFX7, ARHGEF17, HSPA9, EXOC2, RBM20, MUC5AC, GULP1, TENT2, ANP32A, SERF2, GRB10, TFAP2B, CYBA, WIPF2, DDX59, COL5A1, ADGRE2, COBL, PRMT8, SACK1H, SH3GL1, SYCP2, HLA-DMA, SEMA6A,
H4C16, OTOG, CACNA1A, NUBP2, KIAA1755, ZPLD1, H1-3, MOB3A, ABCB10, TNFRSF9, EPCAM, AGRP, ARID4A, MYO18A, IKZF3, LPCAT1, ZNF207, CD93, MET, MUC4, ZNF384, PKHD1L1, IRS1, MEGF10, SIGLEC11,
PMS1, CNMD, FLG, ZNF827, ANKRD53, ARRB2, TRPM5, ELAVL2, MMRN1, DOCK3, EPHA4, ZNRF1, FCRL5, H1-5, USP25, PRSS1, OR7A5, NUDT21, SHROOM3, TRMT10C, SPTAN1, SEC23B, TAS2R38, TSC22D1, OR2M4,
LRRIQ1, IL38, SLC17A9, PHC3, MUC12, TTN, MYCN, TOGARAM2, CDK11B, DNAH17, H2AC20, PTPRG, HIVEP1, TMPRSS7, FAIM, CCR1, PARP12, PSMA7, GRHL1, PCDHB4, BBS1, PLK4, OXA1L, RAB21, PHF6,
ADGRF4, DNAJB2, CNDP1, TDRD12, LIMCH1, LIPK, PYGO2, MUC5B, POTEG, SYNGR1, PLXNB2, YY2, PPM1E, MYC, TSPO2, C2CD3, BAG2, H4C5, RHBDF2, ARHGAP11A, TOGARAM1, ASXL3, STYXL1, IGSF9B, ISOC1,
ZDBF2, TEX2, ALKBH8, TRPM2, MBTPS2, SPECC1, TRAF4, HCN2, MSH3, MUSK, ROBO2, APCDD1L, RPL36, RNF19A, UBE2U, TUT7, WAC, CRAMP1, DMD, FSTL5, IGFN1, TM9SF1, CLEC4G, PCDHA10, NEK1,
FBXW10B, PTPRD, PPP4R3B, FZD10, FOXR2, HYAL1, FBF1, ZNF609

Gene list: NU-DUL-1
cell line derived from haematopoietic_and_lymphoid_tissue (Cancer Cell Line Encyclopedia)
